GO term: negative regulation of snRNA transcription by RNA polymerase II
Species: Gallus gallus
Database: Gene Ontology annotations
Description: Any process that stops, prevents or reduces the frequency, rate or extent of snRNA transcription mediated by RNA polymerase II.
Identifier: GO:1905381
Synonyms: down regulation of snRNA transcription from Pol II promoter; down regulation of snRNA transcription from RNA polymerase II promoter; down-regulation of snRNA transcription from Pol II promoter; down-regulation of snRNA transcription from RNA polymerase II promoter; downregulation of snRNA transcription from Pol II promoter; downregulation of snRNA transcription from RNA polymerase II promoter
Parent terms: is a negative regulation of transcription by RNA polymerase II; is a regulation of snRNA transcription by RNA polymerase II
Regulates: negatively regulates snRNA transcription by RNA polymerase II
Aspect: biological process
Evidence codes: IEA electronic annotation

Genes annotated directly (1):
- A0A8V0XFM8: involved in, IEA
